ING4 (Homo sapiens): relations recorded in curated interaction databases

ING4 interacts with ASXL1 (BioGRID) [PMID 32683582]; ASXL2 (BioGRID) [PMID 24981860]; BCOR (BioGRID) [PMID 26687479]; BECN1 (IntAct) [PMID 22081109]; BEX3 (IntAct/BioGRID) [PMID 32296183]; BRD1 (IntAct/BioGRID) [PMID 24981860, 26496610, 27142060, 31753913, 33961781]; BRD3 (BioGRID) [PMID 30554943]; BRPF1 (IntAct/BioGRID) [PMID 24981860, 26496610]; BRPF3 (IntAct/BioGRID) [PMID 24981860, 31753913]; C3 (IntAct/BioGRID) [PMID 24981860]; CDC34 (BioGRID) [PMID 23624912]; CDKN2A (BioGRID) [PMID 18775696]; CNBP (BioGRID) [PMID 24981860]; DPPA4 (BioGRID) [PMID 26687479]; DPY30 (BioGRID) [PMID 24981860]; EBNA1BP2 (IntAct/BioGRID) [PMID 26496610]; EGFR (BioGRID) [PMID 28065597]; EGLN1 (BioGRID/HPRD) [PMID 15897452, 17848618]; EP300 (BIND/BioGRID/HPRD) [PMID 12750254]; EZH2 (BioGRID) [PMID 27634302]; G3BP2 (IntAct/BioGRID) [PMID 16973615]; GADD45A (BioGRID) [PMID 23388825]; GNL2 (BioGRID) [PMID 31754246]; GNL3 (BioGRID) [PMID 31754246]; GRIPAP1 (IntAct/BioGRID) [PMID 32296183].
ING4 interacts with GRN (IntAct) [PMID 32814053]; GTPBP4 (BioGRID) [PMID 31754246]; H2AC14 (IntAct) [PMID 26496610]; H2AJ (BioGRID) [PMID 26496610]; H2BC15 (IntAct/BioGRID) [PMID 26496610]; H2BC17 (IntAct/BioGRID) [PMID 24981860]; H2BC21 (BioGRID) [PMID 35271311]; H3-3A (IntAct) [PMID 20953165]; H3-3B (IntAct) [PMID 20953165]; H3-4 (BioGRID) [PMID 17157298, 20953165]; H3C1 (IntAct/BioGRID) [PMID 17157298, 20053357, 20705953, 31754246, 32033221]; H3C10 (IntAct/BioGRID) [PMID 17157298, 20053357, 20705953, 31754246, 32033221]; H3C11 (IntAct/BioGRID) [PMID 17157298, 20053357, 20705953, 31754246, 32033221]; H3C12 (IntAct/BioGRID) [PMID 17157298, 20053357, 20705953, 31754246, 32033221]; H3C13 (BioGRID) [PMID 18381289]; H3C14 (BioGRID) [PMID 18381289]; H3C15 (BioGRID) [PMID 18381289]; H3C2 (IntAct/BioGRID) [PMID 17157298, 20053357, 20705953, 31754246, 32033221]; H3C3 (IntAct/BioGRID) [PMID 17157298, 20053357, 20705953, 31754246, 32033221]; H3C4 (IntAct/BioGRID) [PMID 17157298, 20053357, 20705953, 31754246, 32033221]; H3C6 (IntAct/BioGRID) [PMID 17157298, 20053357, 20705953, 31754246, 32033221]; H3C7 (IntAct/BioGRID) [PMID 17157298, 20053357, 20705953, 31754246, 32033221]; H3C8 (IntAct/BioGRID) [PMID 17157298, 20053357, 20705953, 31754246, 32033221]; H4C1 (BioGRID) [PMID 30804502]; H4C11 (BioGRID) [PMID 30804502].
ING4 interacts with H4C12 (BioGRID) [PMID 30804502]; H4C13 (BioGRID) [PMID 30804502]; H4C14 (BioGRID) [PMID 30804502]; H4C15 (BioGRID) [PMID 30804502]; H4C16 (BioGRID) [PMID 30804502]; H4C2 (BioGRID) [PMID 30804502]; H4C3 (BioGRID) [PMID 30804502]; H4C4 (BioGRID) [PMID 30804502]; H4C5 (BioGRID) [PMID 30804502]; H4C6 (BioGRID) [PMID 30804502]; H4C8 (BioGRID) [PMID 30804502]; H4C9 (BioGRID) [PMID 30804502]; HNF4A (BIND) [PMID 14988562]; HNRNPD (IntAct/BioGRID) [PMID 23603392]; HOXB9 (IntAct/BioGRID) [PMID 20211142]; HRG (IntAct/BioGRID) [PMID 24981860]; HTT (IntAct) [PMID 32814053]; ING5 (BioGRID) [PMID 24981860]; JADE1 (IntAct/BioGRID/HPRD) [PMID 16387653, 22144582, 24981860, 26496610, 29382722]; JADE2 (IntAct/BioGRID) [PMID 16387653, 20211142, 24981860, 26186194, 26496610, 28514442 and 3 more]; JADE3 (IntAct/BioGRID) [PMID 16387653, 24981860, 26496610]; KAT6A (IntAct/BioGRID) [PMID 24981860]; KAT6B (IntAct/BioGRID) [PMID 24981860]; KAT7 (IntAct/BioGRID/HPRD) [PMID 16387653, 17954561, 22334692, 24981860, 26496610, 27270040 and 1 more]; KMT2A (IntAct/BioGRID) [PMID 26496610].
ING4 interacts with MAPK8IP2 (IntAct/BioGRID) [PMID 25814554]; MEAF6 (IntAct/BioGRID/HPRD) [PMID 16387653, 24981860, 26496610, 28514442, 33961781]; MEN1 (BioGRID) [PMID 23508102]; MIS18BP1 (BioGRID) [PMID 27270040]; MSX1 (IntAct/BioGRID) [PMID 21988832]; MYC (BioGRID) [PMID 23603392]; NAV2 (IntAct/BioGRID) [PMID 25416956]; NCL (BioGRID) [PMID 31754246]; NOLC1 (IntAct/BioGRID) [PMID 26496610, 31754246]; OIP5 (BioGRID) [PMID 27270040]; PADI4 (BioGRID) [PMID 21454715]; PCGF1 (BioGRID) [PMID 26687479]; PDIA3 (IntAct/BioGRID) [PMID 30021884]; PEX1 (IntAct) [PMID 32814053]; POGZ (IntAct/BioGRID) [PMID 26496610]; PPFIA1 (IntAct/BioGRID) [PMID 16973615, 17363573]; RELA (BIND/BioGRID/HPRD) [PMID 15029197, 18779315, 23624912, 31754246]; RNF11 (IntAct) [PMID 32814053]; RPP38 (IntAct/BioGRID) [PMID 26496610]; S100A9 (IntAct/BioGRID) [PMID 24981860]; SERPINC1 (IntAct/BioGRID) [PMID 24981860]; SERPING1 (IntAct/BioGRID) [PMID 24981860]; SH3BP5 (IntAct) [PMID 31413325]; SMARCA5 (BioGRID) [PMID 35271311]; SPRED1 (IntAct) [PMID 32814053].
ING4 interacts with SSRP1 (BioGRID) [PMID 35271311]; SUV39H1 (IntAct/BioGRID) [PMID 23455924]; SUZ12 (BioGRID) [PMID 27634302]; TLX3 (IntAct/BioGRID) [PMID 20211142]; TP53 (BIND/IntAct/BioGRID/HPRD) [PMID 12750254, 15251430, 15882981, 17954561, 18775696, 20053357 and 4 more]; TRIM55 (IntAct/BioGRID) [PMID 31391242]; TRIM56 (IntAct/BioGRID) [PMID 26496610]; TRIM63 (IntAct/BioGRID) [PMID 31391242]; UBE2D2 (BioGRID) [PMID 17363573]; WFS1 (IntAct) [PMID 32814053]; YWHAG (BioGRID) [PMID 24981860].
ING4 is affected by zinc(2+) (IntAct) [PMID 14681455, 16387653, 22144582].
ING4 is in a complex with JADE1 (IntAct/CORUM) [PMID 14681455, 16387653, 22144582]; JADE2 (IntAct/CORUM) [PMID 14681455, 16387653, 22144582]; JADE3 (IntAct/CORUM) [PMID 14681455, 16387653, 22144582]; KAT7 (IntAct/CORUM) [PMID 14681455, 16387653, 22144582]; MEAF6 (IntAct/CORUM) [PMID 14681455, 16387653, 22144582].